# RNASE2

Organism: Homo sapiens
Source: Enrichr library Enrichr Submissions TF-Gene Coocurrence
Set type: genes that most often occur with a transcription factor in gene lists submitted by users
Resource: http://amp.pharm.mssm.edu/Enrichr

Genes (299):
ACSL1, ADGRE1, ADM, ADORA3, AIF1, ALDH1A1, ALOX5, ALOX5AP, ANPEP, ANXA1, ANXA2, ANXA3, AOAH, AQP9, ATP8B4, AURKB, BASP1, BCL2A1, BHLHE40, BST1, C1orf162, C1QA, C1QB, C1QC, C3,
C3AR1, C5AR1, CAMP, CAPG, CASP1, CCL2, CCL5, CCR1, CCR2, CCR7, CD14, CD163, CD300A, CD300LF, CD36, CD37, CD38, CD44, CD48, CD52, CD53, CD68, CD69, CD74, CD86,
CD93, CDA, CDKN1A, CEBPD, CES1, CFD, CHI3L1, CLC, CLEC12A, CLEC4A, CLEC4D, CLEC4E, CLEC5A, CLEC7A, CORO1A, COTL1, CPA4, CPVL, CRISPLD2, CSF1R, CSF2RB, CSF3R, CST7, CSTA, CSTB,
CTSB, CTSC, CTSD, CTSG, CTSH, CTSS, CX3CR1, CXCL10, CXCL2, CXCL8, CXCR2, CXCR4, CYBB, CYP1B1, DDIT4, DDR2, DLC1, DUSP1, DUSP6, DYSF, EGR1, EGR2, ELANE, EMP1, EMP3,
EPSTI1, EVI2A, EVI2B, F13A1, FBP1, FCER1A, FCER1G, FCGR1A, FCGR1BP, FCGR2A, FCGR2B, FCN1, FGL2, FGR, FKBP5, FOS, FOSB, FPR1, FPR2, FYB1, GADD45B, GBP2, GCA, GIMAP4, GNA15,
GPR183, GPR65, GPR84, GRN, GZMA, HAVCR2, HBB, HCK, HCLS1, HECA, HLADMA, HLADMB, HLADPA1, HLADPB1, HLADQA1, HLADQB1, HLADRA, HLADRB1, HMOX1, HOOK2, HOOK3, HPGD, HPSE, ICAM1, IER3,
IFI30, IFI44, IFI44L, IFIT2, IFIT3, IFITM2, IFITM3, IGSF6, IL10RA, IL1B, IL1R2, IL1RN, IL6, IL7R, IRAK3, IRF8, ISG15, ITGAM, ITGAX, ITGB2, ITM2C, JCHAIN, KLF4, KYNU, LAIR1,
LAPTM5, LCN2, LCP1, LGALS1, LGALS3, LGALS3BP, LILRA2, LILRA5, LILRB2, LST1, LTF, LY86, LY96, LYN, LYZ, MAFB, MARCO, MCEMP1, MGAM, MMP9, MNDA, MPEG1, MPO, MS4A3, MS4A4A,
MS4A6A, MS4A7, MSR1, MT2A, MX1, MYO1F, NAMPT, NCF2, NCF4, NFE2, NFKBIA, NKG7, NLRP3, OAS1, OLR1, P2RY13, PADI4, PDK4, PIK3AP1, PILRA, PLA2G7, PLAC8, PLAUR, PLBD1, PLEK,
PLSCR1, PPBP, PRAM1, PRG2, PROK2, PRTN3, PTAFR, PTGS2, PTPRC, PYGL, QPCT, RAB31, RAC2, RETN, RGS1, RGS18, RGS2, RNASE1, RNASE3, RNASE6, RRM2, RSAD2, S100A10, S100A12, S100A4,
S100A6, S100A8, S100A9, S100P, SAMSN1, SAT1, SELL, SERPINA1, SERPINB1, SERPINB2, SERPINE1, SERPING1, SGK1, SIGLEC10, SLA, SLC11A1, SLC2A3, SLC2A5, SLC7A7, SLPI, SOCS3, SOD2, SPI1, SPP1, SRGN,
STAB1, STAT1, TBXAS1, TGFBI, THBS1, TIMP1, TINAGL1, TLR2, TLR4, TLR8, TNFAIP3, TNFAIP6, TNFRSF1B, TNFSF10, TNFSF13B, TREM1, TYMP, TYROBP, VCAN, VIM, VNN1, VNN2, VSIG4, ZFP36
